# abolished protein phosphorylation during cellular response to arsenite ion

Organism: Schizosaccharomyces pombe
Source: PomBase single-locus phenotype annotations

A cellular process phenotype observed in the vegetative growth phase of the life cycle in which the phosphorylation of one or more specific proteins, or of specific protein sites, does not occur during a cellular response to arsenite ions.

Genes whose perturbation gives this phenotype (1):
- wis1 (mitogen-activated protein kinase kinase Wis1): wis1delta (deletion, Western blot assay) PMID:16087744

Identifier: FYPO:0005478
Synonyms: abolished protein phosphorylation during cellular response to arsenite; abolished protein phosphorylation during cellular response to arsenite ion during vegetative growth; protein phosphorylation abolished during cellular response to arsenite ion
Parent terms: is a abolished protein phosphorylation during vegetative growth
